Organism: Homo sapiens
Source: Enrichr library ProteomicsDB 2020
Set type: proteins with high abundance in a cell line or tissue by mass spectrometry
Resource: https://www.proteomicsdb.org/

Genes (216):
ACOT9, ACTBL2, ADAT1, ADGRE5, ADH6, AHDC1, ANTXR2, ANXA2, ANXA5, APMAP, ARF6, ARHGAP39, ARHGDIA, ARL2, ARL6IP1, ARPC4, ASPDH, ATL3, ATP10D, AXL, BAK1, BARD1, BCOR, BNIP2, C14orf119,
C9orf43, CACYBP, CALR, CAPG, CAPN2, CAPNS1, CASP14, CASZ1, CBFA2T2, CBR3, CD44, CDC42, CDK1, CEP164, CFL1, CFL2, CKAP4, CLGN, CLIC1, CLN6, CMTM7, COXFA4L3, CPNE1, CSPP1, CUTA,
DHRSX, DHX32, DOLPP1, EEF1G, EHD1, EIF1, EIF1B, EMP3, ENPP1, EPC1, ERO1A, EVI5, F3, FAAH2, FAAP100, FBXO11, FCER1G, FLNB, GLO1, GMFB, GNG10, GSTM3, GSTO1, GTF2IRD1, HPCAL1,
HSD17B11, HSD17B12, HYI, IKBIP, IQGAP3, IRAG1, ITGA3, ITGB8, KDELR1, KDELR2, KDELR3, KDM5A, KDM6A, KLHL11, LARP6, LATS1, LDHA, LMTK2, LRRC20, LRRK1, LYST, MANSC1, MANSC4, MAPRE1, MAVS,
MBOAT7, MEA1, MOB1A, MOCS2, NAMPT, NAP1L1, NCEH1, NDEL1, NEDD8, NME2, NOL3, NR2F2, NRM, NT5DC3, NUDCD1, NUDT21, NUDT5, OFD1, OLA1, PAFAH1B2, PARVA, PBLD, PDCD5, PGRMC2, PHF12,
PHF21A, PLIN3, PLP2, PLXNA2, POLI, POLR3H, PPM1F, PPME1, PRDX6, PSMD9, PTBP1, PXK, PXMP2, PXMP4, R3HDM1, RAB10, RAB11B, RAB14, RAB1B, RAB21, RAB23, RAB29, RAB34, RAB39A, RAB5A,
RAB5C, REEP3, REEP5, REST, REXO2, RGL2, RHOC, RIC8A, RNF123, RNF5, RRAS, RTN1, RTN3, RTN4, RUFY2, S100A11, SARS1, SBDS, SCCPDH, SEL1L3, SENP6, SEPTIN11, SIK2, SIL1, SLC25A24,
SLC25A3, SLC25A6, SLC39A7, SNX12, SNX14, SPC25, SREBF2, SSR1, STARD13, STMN1, SYNE1, TBCA, TBX3, TGM2, TIMM44, TIMM50, TMED9, TMEM14C, TMEM33, TMPO, TMX1, TNRC18, TNRC6C, TOMM34, TPCN1,
TPD52L2, TRERF1, TRIM4, TRMT5, TTC21B, TTC31, TTL, TUBB, TXNDC5, UAP1, UBE2V1, UQCR11, USP40, VPS13D, YWHAZ, ZBTB2

Gene set: Breast MDA-MB-231 BTO:0000815 P001389
